ADCY2 (Homo sapiens): relations recorded in curated interaction databases

ADCY2 interacts with ADCY1 (HPRD) [PMID 8692867]; ADCY5 (BioGRID/HPRD) [PMID 9268375]; ANKMY2 (BioGRID) [PMID 33961781]; DRD4 (BioGRID) [PMID 22759790]; EMC7 (BioGRID) [PMID 33961781]; F2RL1 (IntAct/BioGRID) [PMID 28298427]; GDE1 (BioGRID) [PMID 33961781]; GNAS (IntAct/BioGRID/HPRD) [PMID 9268375, 25241761]; GNG2 (BioGRID) [PMID 22759790]; NR3C1 (BioGRID) [PMID 31182584]; RNF181 (BioGRID) [PMID 33961781].